# ACBD7

Organism: Homo sapiens
Source: miEAA, NPInter mature

microRNAs (11):
- hsa-miR-30a-3p
- hsa-miR-642a-5p
- hsa-miR-499a-3p
- hsa-miR-30e-3p
- hsa-miR-144-3p
- hsa-miR-802
- hsa-miR-574-3p
- hsa-miR-30d-3p
- hsa-miR-26a-2-3p
- hsa-miR-4263
- hsa-miR-548p
